Organism: Rattus norvegicus
Source: Alliance of Genome Resources disease annotations
Further genes annotated only to more specific terms: 1020
Evidence codes: IEA electronic annotation

Associated genes (10):
- Agtrap (angiotensin II receptor-associated protein): implicated via orthology, IEA based on Agtrap (Mmu)
- Igf2bp1 (insulin-like growth factor 2 mRNA binding protein 1): implicated via orthology, IEA based on Imp (Dme)
- Igf2bp2 (insulin-like growth factor 2 mRNA binding protein 2): implicated via orthology, IEA based on Imp (Dme)
- Igf2bp3 (insulin-like growth factor 2 mRNA binding protein 3): implicated via orthology, IEA based on Imp (Dme)
- Isyna1 (inositol-3-phosphate synthase 1): implicated via orthology, IEA based on Inos (Dme)
- Pnpla1 (patatin like domain 1, omega-hydroxyceramide transacylase): implicated via orthology, IEA based on bmm (Dme)
- Pnpla2 (patatin like domain 2, triacylglycerol lipase): implicated via orthology, IEA based on bmm (Dme)
- Pnpla3 (patatin like domain 3, 1-acylglycerol-3-phosphate O-acyltransferase): implicated via orthology, IEA based on bmm (Dme)
- Pnpla5 (patatin like domain 5, triacylglycerol lipase): implicated via orthology, IEA based on bmm (Dme)
- Slc2a4 (solute carrier family 2 member 4): implicated via orthology, IEA based on SLC2A4 (Hsa)

Disease: acquired metabolic disease
A disease of metabolism that has material basis in enzyme deficiency or accumulation of enzymes or toxins which interfere with normal function due to an endocrine organ disease, organ malfunction, inadequate intake, dietary deficiency, or malabsorption.
Identifier: DOID:0060158
Parent terms: is a disease of metabolism
Child terms with annotated genes: mineral metabolism disease (192); metabolic acidosis (32); hyperprolactinemia (12); hyperuricemia (23); nutrition disease (697); Reperfusion Injury (224); carotenemia (1)
